FAM222B (Homo sapiens): relations recorded in MSigDB transcription factor motif sets

FAM222B has its expression controlled by GCM1; MTF1; NRF1; PAX4; PAX5; YY1; ZIC2.